gamma-tubulin binding
Saccharomyces cerevisiae S288C, Gene Ontology annotations

Binding to the microtubule constituent protein gamma-tubulin.

Identifier: GO:0043015
Synonyms: gamma tubulin binding
Parent terms: is a tubulin binding
Aspect: molecular function
Evidence codes: IBA biological aspect of ancestor; IEA electronic annotation; IMP mutant phenotype; IPI physical interaction

Genes annotated directly (2):
- SPC97 (gamma-tubulin-complex subunit SPC97): enables, IPI with TUB4 (has input TUB4) PMID:9130700; IEA; IBA
- SPC98 (Spc98p): enables, IMP PMID:8670895; IPI with TUB4 (has input TUB4) PMID:8670895; IPI with TUB4 (has input TUB4) PMID:9130700; IEA; 1 more
